Structure: adult abdominal segment 5
Species: Drosophila melanogaster
Database: Alliance of Genome Resources curated wild-type expression
Description: Any abdominal segment 5 of the adult.
Identifier: FBbt:00003029
Parent terms: is a abdominal segment 5; is a adult anterior abdominal segment

Genes expressed here (1):
- t (tan): (adult stage, RNA in situ) PMID:27508387
